Organism: Homo sapiens
Source: ChEA3 tissue library, adipose
Content: genes co-expressed with the factor in samples of this tissue

Co-expressed genes (300):
KANK3, HYAL2, MAP3K6, PKN3, MAP3K11, CRIP2, TINAGL1, EGFL7, HSPA12B, CLDN5, LIMS2, MCF2L, ADGRG1, PNPLA7, SH2D3C, RASIP1, TBCD, CCM2L, AC255361.1, TNS2, ROBO4, EXD3, TRIP10, SUN2, JAG2,
INF2, ZBTB46, AVPR2, SCARF1, TIE1, KIF26A, EML3, NHERF2, PALM, HIP1R, FBXO31, CYGB, ADAM15, MUM1, ID1, BCAM, PRKD2, DAB2IP, SOX13, LGI4, GIGYF1, MYO15B, JUP, NPEPL1, TMEM204,
PDE2A, DCAF15, C2CD4C, INPP5E, TRARG1, TBC1D17, SLC12A7, SH3GLB2, GPIHBP1, TNFRSF14, TFEB, PLCG1, TAF1C, RAPGEF3, LRP5, WNT11, PER1, ARRDC2, ARHGEF1, DOCK6, RNPEPL1, PACS2, GJA4, TNFRSF8, FHIP2B,
ECE1, ADCY4, RHPN1, ARHGAP33, TNK2, SPNS2, TAOK2, PLVAP, MAN2C1, RXRA, STARD8, GSDMD, ESAM, MMRN2, ZSCAN18, PALD1, GIT1, CROCC, CD81, SH2B1, NPDC1, PPP1R12C, PRPF6, ENGASE, REM1,
TDRD10, TBKBP1, GDPD5, ABTB1, NOTCH4, PLA2G4B, TNFSF12, INO80E, N4BP3, HAAO, LYL1, PDGFB, RALGDS, CPLX1, USHBP1, VSIR, CTDSP1, GSN, PDE4A, CDC37, SPSB3, ASPNAT, SLC2A8, TMC6, TSC2,
ANXA11, CASKIN2, STARD3, SIN3B, FES, SIGIRR, CLEC14A, TBC1D9B, IRX6, SRRT, TRIM8, ZNF316, SNRNP70, POU6F1, UCKL1, TLE5, TUT1, KIF1C, CHRD, NEIL1, RGL2, TMEM255B, COLEC11, MYO1C, SOD3,
ICAM2, RAPGEF1, TUBGCP6, LENG8, PLEKHG5, CPNE2, MLLT6, TRIM47, RHOT2, CDH5, ZMIZ2, XRCC3, ADM5, MAP7D1, MTMR9LP, PHF2, LIPE, EPHB4, HAPLN2, ZFYVE21, RANBP3, CBX7, ALS2CL, CDH24, TAMALIN,
ANKS1A, CCDC61, GIMAP1-GIMAP5, SLC2A4RG, TCF7L1, ARHGAP4, CTSF, CBFA2T3, VEGFB, MBD6, ZNF276, PNPLA2, GRK2, SSBP3, EGLN2, NPR1, TSPAN9, FRMD1, CLASRP, TCEA2, LZTR1, NOXA1, LCAT, FCGRT, ACBD4,
ABCA3, MYO7B, ITPKB, ARHGEF15, MYH14, MUS81, CTIF, RP11-2C24.9, CA4, POLM, TSPAN4, ARAP3, TSPAN15, RIPOR1, ADAMTS10, CAMTA2, HECTD3, LZTS2, KIFC3, PRR14, RERE, RAB11B, FBXW4, PCDH1, AKAP17A,
SORBS3, MED15, NEURL1B, CDK10, ARRDC1, PHF1, ZNF76, PEAR1, OTUD5, PTOV1, SH3GL1P3, RGS11, MAPK3, CDK11B, GPR146, MOB2, HSF4, HDAC10, PML, MAP4K2, PILRB, TMEM259, CDK9, PPP1R14A, USF2,
CDKN1C, DBNL, TTLL10, SYVN1, H1-10, YPEL3, EXOC3L1, SCNN1D, INHBB, VWF, LAMA5, MMP28, TYK2, FRS3, RGS6, ITGB4, CXXC1, ACTR1B, MLXIPL, IRF3, HLA-F, PITPNM2, PDE9A, TRMT2A, WASH2P,
FAM193B, ENG, SDR39U1, TPO, WBP2, TMEM132C, BAHCC1, COL18A1, DCHS1, TEPSIN, DGKZ, NUCB1, SLC37A1, CDK11A, DDAH2, IFFO1, AC009336.19, EVA1C, LMF2, ANO1, CARD10, FGD5, PLXND1, DUS1L, WASH3P

Transcription factor: ATOH8 (atonal bHLH transcription factor 8)
